Transcription factor: ZNF783 (zinc finger protein 783)
Species: Homo sapiens
Database: ChEA3 tissue library, heart
Content: genes co-expressed with the factor in samples of this tissue

Co-expressed genes (300):
GAK, SKIC2, MYL5, ATP13A1, MBD1, TRPC4AP, GPAT4, EXOC7, HMGXB3, LZTR1, SUPT5H, DPH1, TBC1D9B, MUM1, FAM193B, TADA3, RP4-800G7.2, SLC38A10, MYO9B, ANKS3, POLG, CLSTN1, ADAMTS13, TRIM65, FRMD8,
GALNS, HDAC7, ABCA2, RIC8A, RASA3, RBCK1, ANAPC5, IQCE, GAA, GSS, ABL1, TMEM80, RUSF1, ZBTB48, CTBP1, DNAJC14, WDR46, AP2A1, BSDC1, DXO, SUMF2, ASAP3, NADK, SEC24C, MOGS,
PFKL, INTS5, TRIM3, PCNX3, DRG2, EIF3I, STX5, AP2A2, NISCH, TATDN2, SNX21, SLC12A9, SMG6, DHX16, AKAP17A, LRRC14, FAM156A, ZDHHC5, SBF1, STAT6, KIFC2, IFT140, ATP8B2, SDF4, CDK9,
ERCC3, TMEM115, USP20, PCED1A, SLC26A1, AKR7A2, HARS1, BRF1, ZNF862, GGT7, INTS1, DGKQ, RETREG2, IP6K1, TMEM150A, SEC16A, PEX5, NAIF1, IGHMBP2, PSMD3, IDUA, PTDSS2, TUBGCP2, TYK2, ZNF512B,
GCN1, HDLBP, DDX49, NFKBIL1, VPS16, TPD52L2, MZF1, LMAN2, FAAP100, PIP5K1C, ABCC10, BBS1, TNPO2, COG4, SLC26A11, PHRF1, CEP170B, XPNPEP1, SNX33, NCKAP5L, ARFIP2, SAXO4, SIRT7, PPP1R37, B4GALT3,
GANAB, RP11-864I4.1, SCAMP4, TBC1D10B, MGRN1, C15orf62, ZNF324, JOSD1, CANT1, DDB1, TRAF3, NPHP4, ZBTB22, CLBA1, LRRC41, ARPC1A, OSBPL7, NCDN, CCDC71, SS18, UBAC2, MMS19, C1orf159, TBC1D20, VPS26B,
OSBPL5, TRMT2A, WRAP73, DHX30, ANAPC2, SIDT2, SEC13, NOC2L, APBB3, LAMB2, TM9SF4, SSH3, PIGG, MAPK12, LRP5, PRRC2A, RETREG3, B3GAT3, MED29, TMEM250, ABCF2, MTA2, WDR91, CPLANE2, SPHK2,
RELA, ATXN7L3, PI4KA, HPS6, CTTN, SSU72, SCARF2, MEIS3P1, EIF3G, B4GALT2, GPR108, PKD1P1, AAR2, COPG1, LIME1, IKBKB, CENPT, RECQL5, RPN1, ABCC1, RFNG, WDR45B, CSNK1D, MAP2K2, TBCC,
PEX16, CCS, STAT2, PPP2R5D, KLHL22, MAN1B1, GRINA, GLG1, NAGLU, ZNF276, GRB2, SELENOO, FKBP8, VARS1, SGSH, SLC66A1, RABL2B, DPH7, UNC5B, PLXNA1, RAB40C, RXRB, CC2D1B, ADAMTS10, ANXA6,
ARL16, RNF216, CDK5RAP3, XAB2, WHRN, CMTR1, PISD, SIN3B, LMF2, BAP1, FHIP1B, CIC, INPPL1, SLC39A7, STARD3, C1orf174, KIF7, TM9SF1, GMPPA, CDC37, GDI1, MTCH1, AGAP3, INF2, PYCR3,
PIGO, XBP1, YJU2B, UBE2Z, TBC1D16, CYB561D1, VKORC1, TPRA1, STX16, PEF1, PACS2, KAT2A, TOP3B, CTDP1, ERI3, POLL, EIF4H, MROH6, FBXL12, MEPCE, GORASP1, TAF6, USP22, PRSS53, ZNF319,
LENG8, TRIM26, NOL6, ARF1, MEGF8, DCTD, RP11-958N24.1, FKBP9, NELFCD, SIGMAR1, SMPD4, FBXO44, LEMD2, IRF2BP1, REXO1, RARA, HDAC10, SURF4, QRICH2, FAM32A, HDAC6, SERPINH1, EFEMP2, EGLN2, NAT9
